# decreased abdominal adipose tissue amount

Organism: Mus musculus
Source: Mouse Genome Informatics, Mammalian Phenotype annotations of single-gene genotypes

reduction in amount of adipose tissue associated with internal organs

Genes whose perturbation gives this phenotype (23):
- Ash1l (ASH1 like histone lysine methyltransferase): Ash1l<Gt(AL0395)Wtsi>/Ash1l<Gt(AL0395)Wtsi> PMID:26333994
- Bmal1 (basic helix-loop-helix ARNT like 1): Bmal1<tm1Bra>/Bmal1<tm1Bra> PMID:16847346
- Dsg4 (desmoglein 4): Dsg4<lah-J>/Dsg4<lah-J> PMID:10839719
- Enpp1 (ectonucleotide pyrophosphatase/phosphodiesterase 1): Enpp1<ttw-Ham>/Enpp1<ttw-Ham> PMID:24770645
- Eprs1 (glutamyl-prolyl-tRNA synthetase 1): Eprs1<tm1.1Xen>/Eprs1<tm1.1Xen> PMID:28178239
- Fmo5 (flavin containing monooxygenase 5): Fmo5<tm1Eshe>/Fmo5<tm1Eshe> PMID:26049045
- G0s2 (G0/G1 switch gene 2): G0s2<tm1Jgte>/G0s2<tm1Jgte> PMID:25381555
- Gcgr (glucagon receptor): Gcgr<tm1Jcp>/Gcgr<tm1Jcp> PMID:21853126
- Hat1 (histone aminotransferase 1): Hat1<tm1.1Mrpa>/Hat1<+> PMID:31290578
- Ifrd1 (interferon-related developmental regulator 1): Ifrd1<tm1Lah>/Ifrd1<tm1Lah> PMID:37603466
- Ifrd2 (interferon-related developmental regulator 2): Ifrd2<tm1.1Lah>/Ifrd2<tm1.1Lah> PMID:37603466
- Lmna (lamin A): Lmna<tm1Lgf>/Lmna<+> PMID:16862216; Lmna<tm3Lgf>/Lmna<tm3Lgf> PMID:18769635
- Lypd3 (Ly6/Plaur domain containing 3): Lypd3<tm1(KOMP)Vlcg>/Lypd3<tm1(KOMP)Vlcg> PMID:27169360
- Mbd5 (methyl-CpG binding domain protein 5): Mbd5<Gt(Ayu21-B205)Imeg>/Mbd5<+> PMID:25001218
- Nqo1 (NAD(P)H dehydrogenase, quinone 1): Nqo1<tm1Akj>/Nqo1<tm1Akj> PMID:11309386
- Pck1 (phosphoenolpyruvate carboxykinase 1, cytosolic): Pck1<tm1.1Lre>/Pck1<tm1.1Lre> PMID:11792850
- Pdyn (prodynorphin): Pdyn<tm1(cre)Czer>/Pdyn<tm1(cre)Czer> PMID:17456788
- Plvap (plasmalemma vesicle associated protein): Plvap<tm1.2Rvst>/Plvap<tm1.2Rvst> PMID:23237953
- Reep1 (receptor accessory protein 1): Reep1<Gt(OST398247)Tigm>/Reep1<Gt(OST398247)Tigm> PMID:27638887
- Sh3pxd2b (SH3 and PX domains 2B): Sh3pxd2b<Gt(GST_1527_E5)Lex>/Sh3pxd2b<Gt(GST_1527_E5)Lex> PMID:20137777
- Tmub1 (transmembrane and ubiquitin-like domain containing 1): Tmub1<tm1Lex>/Tmub1<tm1Lex>
- Tns2 (tensin 2): Tns2<nph>/Tns2<nph> PMID:2523501
- Xdh (xanthine dehydrogenase): Xdh<tm1Fink>/Xdh<tm1Fink> PMID:19667249

Identifier: MP:0008853
Synonyms: reduced abdominal adipose tissue amount
Parent terms: is a abnormal adipose tissue amount
